Gene set: Gout
Species: Homo sapiens
Database: Harmonizome dataset DISEASES Experimental Gene-Disease Association Evidence Scores 2025
Description: Hereditary metabolic disorder characterized by recurrent acute arthritis, hyperuricemia and deposition of sodium urate in and around the joints, sometimes with formation of uric acid calculi. (Experimental Factor Ontology, EFO_0004274)
Set type: disease
Association: gene-disease associations by integrating evidence from experimental studies
Measurement: genetic association by data aggregation from genome-wide association and other genetic association studies

Genes (174):
ABCG2, PKD2, SPP1, SLC2A9, WDR1, SLC17A3, SLC17A1, SLC17A4, ACAD10, ALDH2, IFT172, NRBP1, KRTCAP3, GCKR, ZNF512, FNDC4, H2BC1, H2AC1, SLC22A11, NRXN2, MAPKAPK5, TBX4, TBX2, BCAS3, SLC22A12,
PPM1K, CUX2, PPM1G, SHLD2, GLUD1, SLC17A2, NUTM2A, HECTD4, TRAFD1, NAA25, MUC1, TRIM46, EFNA3, EFNA1, CLK2, THBS3, SLC50A1, KRTCAP2, SCAMP3, MTX1, HCN3, DPM3, PNPLA3, SULT4A1, PARVB,
SAMM50, PNPLA5, INHBE, R3HDM2, GLI1, INHBC, ARHGAP9, MARS1, MLXIPL, TBL2, VPS37D, STX1A, DNAJC30, BCL7B, BUD23, BAZ1B, SLC16A9, CCDC6, MRLN, MYL2, CCDC63, PHETA1, TMEM116, ERP29, SFMBT1,
STIMATE, RFT1, PDZK1, CD160, RNF115, GPHRA, RASGRP2, SF1, PYGM, BRAP, RFX3, GLIS3, MBD6, DCTN2, DDIT3, KIF5A, FAM25A, ADIRF, B3GNT4, MLXIP, LRRC43, BCL7A, IL31, CNTN5, YIF1A,
CNIH2, CD248, PACS1, RIN1, TMEM151A, RAB1B, B4GAT1, BRMS1, SLC29A2, KLC2, KCNQ1, LRP2, BBS5, DHRS9, CNGA1, TXK, NIPAL1, ACSM2B, ACSM2A, ACSM3, ACSM1, ARID1A, PIGV, PIBF1, KLF5,
NRG4, UBE2Q2, FBXO22, CFL1, RELA, AP5B1, RNASEH2C, SIPA1, KAT5, SNX32, OVOL1, MAP4K2, EHD1, MEN1, ATG2A, CDC42BPG, ZSCAN12, ZSCAN9, PGBD1, ZSCAN26, ZKSCAN4, ZSCAN31, ZKSCAN3, NKAPL, H2BC4,
H3C8, H2AC7, H4C6, H3C4, H4C3, H4C4, B4GAT1-DT, H4C5, H4C8, H3C6, H2BC8, H3C7, H4C7, H2BC10, H1-6, H1-4, H1-3, H2BC7, H2BC5, H2AC6, H2AC8, H2BC9, SLC28A3, NTRK2
